Organism: Homo sapiens
Source: Harmonizome dataset DisGeNET Gene-Disease Associations
Set type: disease
Association: gene-disease associations curated from genetic association studies
Measurement: genetic association by data aggregation from genome-wide association and other genetic association studies

Genes (34):
SCN2A, KCNA1, TRIM8, SIK1, POMK, EXOSC9, NDUFB8, TIMM50, SCO2, VPS11, FKRP, KCNQ1, GNAO1, SURF1, HTRA1, PLEKHG2, MTM1, CDKL5, PDHA1, POMT1, HEPACAM, NDUFAF3, CASK, ARX, GMPPB,
NDUFS2, PNKP, NEUROD2, SLC25A22, PIGP, POMT2, PIGQ, STXBP1, POMGNT1

Gene list: Diffuse White Matter Abnormalities
This finding is demonstrated by cerebral computer tomography or magnetic resonance imaging. (Human Phenotype Ontology, HP_0007204)
Link: https://www.disgenet.org/browser/0/1/0/C4024923
